Organism: Danio rerio
Source: ZFIN single-gene phenotypes, by affected structure or process
Aspect: biological process

Genes whose perturbation gives this phenotype (1):
- nfixa (nuclear factor I/Xa): (increased occurrence) AB + MO1-nfixa ZDB-PUB-130403-11

Further genes annotated to more specific terms (11):
cald1b, dmd, erbb2, mstnb, mymk, npr3, scn5lab, six1b, slc4a1a, tbx20, tln1

Phenotype: muscle cell proliferation
The expansion of a muscle cell population by cell division.
Identifier: GO:0033002
Synonyms: myocyte proliferation
Parent terms: is a cell population proliferation
Child terms with annotated genes: striated muscle cell proliferation (11)
